PALM3 (Homo sapiens): relations recorded in curated interaction databases

PALM3 interacts with AHCY (IntAct) [PMID 28877994]; CD69 (IntAct/BioGRID) [PMID 28514442, 33961781]; CDH1 (BioGRID) [PMID 25468996]; CSNK2A2 (BioGRID) [PMID 35271311]; CTTN (IntAct) [PMID 28877994]; ESR1 (IntAct/BioGRID) [PMID 31527615]; ESR2 (BioGRID) [PMID 29509190]; GJB7 (IntAct/BioGRID) [PMID 28514442, 33961781]; HSPB1 (IntAct/BioGRID) [PMID 25277244]; LINC00839 (BioGRID) [PMID 30631154]; MAGEA3 (BioGRID) [PMID 33961781]; MYH4 (BioGRID) [PMID 33961781]; NAPA (IntAct) [PMID 28877994]; NAPG (IntAct) [PMID 28877994]; PHGDH (IntAct) [PMID 28877994]; PLEKHA7 (IntAct) [PMID 28877994]; POLR2B (BioGRID) [PMID 35271311]; RABGGTA (BioGRID) [PMID 33961781]; RPN1 (IntAct) [PMID 28877994]; RPRD1B (IntAct) [PMID 28877994]; RPSA (IntAct) [PMID 28877994]; RRBP1 (IntAct) [PMID 28877994]; RSPRY1 (IntAct) [PMID 28877994]; S1PR2 (IntAct/BioGRID) [PMID 28514442, 33961781]; SAFB (IntAct) [PMID 28877994].
PALM3 interacts with SDC4 (IntAct) [PMID 28877994]; SEC13 (IntAct) [PMID 28877994]; SEC23A (IntAct) [PMID 28877994]; SEC23B (IntAct) [PMID 28877994]; SEC24C (IntAct) [PMID 28877994]; SEH1L (IntAct) [PMID 28877994]; SEMA7A (IntAct) [PMID 28877994]; SEPHS1 (IntAct) [PMID 28877994]; SEPTIN2 (IntAct) [PMID 28877994]; SEPTIN7 (IntAct) [PMID 28877994]; SERPINH1 (IntAct) [PMID 28877994]; SET (IntAct) [PMID 28877994]; SETD1A (IntAct) [PMID 28877994]; SF1 (IntAct) [PMID 28877994]; SFPQ (IntAct) [PMID 28877994]; SGF29 (IntAct) [PMID 28877994]; SGTA (IntAct) [PMID 28877994]; SH3GL1 (IntAct) [PMID 28877994]; SH3KBP1 (IntAct) [PMID 28877994]; SHKBP1 (IntAct) [PMID 28877994]; SIGIRR (IntAct) [PMID 21187075]; SIPA1L3 (IntAct) [PMID 28877994]; SLBP (IntAct) [PMID 28877994]; SMN1 (IntAct) [PMID 28877994]; SMN2 (IntAct) [PMID 28877994].
PALM3 interacts with SMTN (IntAct) [PMID 28877994]; SNRNP70 (IntAct) [PMID 28877994]; SNW1 (IntAct) [PMID 28877994]; SNX9 (IntAct) [PMID 28877994]; SORBS1 (IntAct) [PMID 28877994]; SORBS2 (IntAct) [PMID 28877994]; SPINT1 (IntAct) [PMID 28877994]; SPTAN1 (IntAct) [PMID 28877994]; SPTBN1 (IntAct) [PMID 28877994]; SQSTM1 (IntAct) [PMID 28877994]; SRC (IntAct) [PMID 28877994]; SRRM2 (IntAct) [PMID 28877994]; SRRT (IntAct) [PMID 28877994]; SSR1 (IntAct) [PMID 28877994]; STOML2 (IntAct) [PMID 28877994]; STON2 (IntAct) [PMID 28877994].